Organism: Homo sapiens
Source: DisGeNET, all sources
Class: Acquired Abnormality

Score 0.3 or more (34):
- IL1B (interleukin 1 beta)
- IL6 (interleukin 6)
- MMP9 (matrix metallopeptidase 9)
- STAT3 (signal transducer and activator of transcription 3)
- CCL2 (C-C motif chemokine ligand 2)
- EDN1 (endothelin 1)
- IGF1 (insulin like growth factor 1)
- NGF (nerve growth factor)
- PLAT (plasminogen activator, tissue type)
- ICAM1 (intercellular adhesion molecule 1)
- FGF21 (fibroblast growth factor 21)
- ATF3 (activating transcription factor 3)
- C3 (complement C3)
- IL11 (interleukin 11)
- SMOX (spermine oxidase)
- SPHK2 (sphingosine kinase 2)
- ADORA1 (adenosine A1 receptor)
- ALOX5 (arachidonate 5-lipoxygenase)
- SERPINH1 (serpin family H member 1)
- FOS (Fos proto-oncogene, AP-1 transcription factor subunit)
- GABRA6 (gamma-aminobutyric acid type A receptor subunit alpha6)
- CXCL2 (C-X-C motif chemokine ligand 2)
- HSPD1 (heat shock protein family D (Hsp60) member 1)
- IL6ST (interleukin 6 cytokine family signal transducer)
- CXCR2 (C-X-C motif chemokine receptor 2)
- JUNB (JunB proto-oncogene, AP-1 transcription factor subunit)
- PLAU (plasminogen activator, urokinase)
- PLD1 (phospholipase D1)
- S100A5 (S100 calcium binding protein A5)
- CCL7 (C-C motif chemokine ligand 7)
- SOD2 (superoxide dismutase 2)
- TNFAIP6 (TNF alpha induced protein 6)
- XDH (xanthine dehydrogenase)
- IL22 (interleukin 22)

Score 0.1 to 0.3 (18):
IL6R, BCL2, BDNF, CASP3, FGFR1, GFAP, HIF1A, IL10, NFE2L2, PIK3CA, PIK3CB, PIK3CD, PIK3CG, TLR4, TNF, VEGFA, TSPAN33, C20orf181

Score below 0.1, mostly text-mined (574):
DCX, EPO, CXCL12, AIF1, PTGS2, NLRP3, ANGPT1, GABPA, HMGB1, TGFB1, OCLN, HSPA4, IL17A, JAK2, PPARG, NTN1, NES, ALOX15, AQP4, BSG, EPHB2, GSK3B, IFNG, IL1RN, KDR,
MPO, NOS3, SERPINE1, MAPK1, TEK, RIPK3, SIRT1, ALB, ARG1, TSPO, CAV1, CHRM3, DECR1, G6PD, GAP43, GDNF, GPR17, HGF, NRG1, HSPB1, HSPB2, IL18, KLK1, MBP, MMP2,
PAEP, PECAM1, PRKAA1, PRKAA2, PRKAB1, MAPK3, PROC, RELA, SLC1A2, SLC5A1, SOD1, SYP, SYT1, TP53, BECN1, HSPB3, MSC, ROCK2, DCDC2, RETN, RGMA, GORASP1, WNK1, SESN2, MALAT1,
MIR155, MIR210, PERCC1, ADM, AGER, AHR, AKT1, ANGPT2, ANPEP, APOE, AREG, ATM, VPS51, CASP1, CASP9, CAT, CHAT, CSF3, EGF, EGR1, ESR2, FGF2, FPR2, MTOR, GRINA,
HDAC2, HMOX1, IL4, ITGAM, KLKB1, MAP2, KMT2A, MT-CO2, NOS2, SERPINB2, PCSK1, PGF, PGR, ABCB1, PREP, MAPK8, RAC1, TRIM27, CX3CL1, TAT, TJP1, TM7SF2, TMSB4X, TXN, TRPV1,
VWF, CXCR4, MANF, RIPK1, APLN, CLDN1, CARTPT, NAMPT, FBLN5, CYSLTR1, METAP2, ATF6, SIRT2, FAIM2, PTPN22, NOX4, RMDN1, TLR9, RMDN3, SYBU, NDRG2, NGB, GAS5, TINAGL1, ZC3H12A,
SNHG12, TSLP, WNT3A, IL33, HSPA12B, SRXN1, RMDN2, MLKL, MIR122, MIR130A, MIR132, MIR143, MIR195, MIR223, MIR424, LINC01672, MTCO2P12, ABCA1, ABL2, ACACA, ACHE, ACTB, PARP1, AGT, AGXT,
AHCY, ALDH2, ANG, ANXA1, APEH, APOBEC1, APP, KLK3, AQP1, ARRB2, STS, ATF4, RERE, BAX, CCND1, BCL2A1, BMP7, C5AR1, DDR1, CASP8, CBS, CCK, CD14, CD34, CD40,
CD68, CDK6, CHI3L1, CIRBP, COX8A, CLDN7, CPOX, CRK, CRMP1, CRYAB, MAPK14, CSF1R, CSF2, CTNNB1, CTSB, CX3CR1, CYLD, CYP2C8, CYP2J2, CYP19A1, DAO, DMRT1, DNMT1, DPYSL2, DPYSL3,
DRD2, RCAN1, EEF1A1, EEF1B2P2, EGFR, EIF2S1, EIF2S3, ELANE, ELK1, ENG, ENO1, EPHX2, ESR1, F2R, F10, FOXM1, GAD1, GAD2, GALR1, GAS6, GCH1, GDF2, GJA1, GLI2, GLP1R,
GMFB, GPER1, GRN, GRIN2A, GRIN2B, NR3C1, CXCL1, GTF2H1, CFH, UBE2K, HK2, HMGA1, HPCA, HPRT1, HSPA1A, HSPA1B, HSPA1L, HSPA5, HTR1A, IGF2, IL1A, IL2, IL4R, IL9, CXCL10,
ITGAX, ITGB2, JAK3, KCNK2, KIF2A, LAMP1, LAMC2, LDHA, LDLR, LEP, LGALS3, LIG4, LRP1, LSAMP, MAG, MCL1, MDK, MAP3K5, MIF, MIP, MKI67, NR3C2, MMP8, MOG, ABCC1,
MT3, MYBPH, NUBP1, NCAM1, NFE2, NINJ1, GNE, NOP2, NOTCH1, SLC11A2, NTF3, NR4A2, ODC1, OMG, OPRM1, ORM1, ORM2, OSM, P2RX1, P2RX4, REG3A, PAWR, PAX6, PCNA, PDGFRB,
SERPINF1, PHB1, PLA2G4A, PLAG1, PLG, PNN, PPARA, PPARD, PPP3R1, PRKD1, PROS1, PTEN, PTMA, PTMAP4, PTX3, PVALB, MOK, REN, REST, RP9, DDI2, RTN1, S100B, SCN2A, CCL3,
CCL19, CCL25, SELP, SETMAR, SFTPD, SGK1, SLC1A1, SLC2A1, SLC2A3, SLC6A3, SLC8A1, SLC8A3, SLC12A2, SUMO3, SUMO2, SOX2, SOX9, SPARC, STAT1, STAT5A, STAT5B, STIM1, MAP3K7, TMBIM6, TFE3,
TGFA, TGFB2, TGFBR1, THBS4, TIMP1, TLR2, CLDN5, TNFRSF1A, TRAF2, TRAF3, TRAF6, TRPC1, UBE2I, UCHL1, UCP2, UMOD, UTRN, VIM, VTN, GET1, YY1, LRP8, AIMP2, AKAP1, AXIN2,
BAP1, FZD1, ULK1, STK24, KLF11, GPR65, PPM1D, DENR, STC2, TP63, PEA15, SYNGAP1, CFLAR, HDAC3, ALKBH1, SQSTM1, EIF2S2, F2RL3, SART1, MTA1, AIFM1, S1PR2, SLIT2, KL, ADIPOQ,
ZFYVE9, COX5A, GRAP2, ATG5, ADAMTS1, GDF15, NPEPPS, PRDX6, KLK4, SEMA3E, KEAP1, MFN2, HDAC5, DNM1L, CEBPZ, RNF41, RAMP2, SIGMAR1, KLF2, SEMA3A, RACK1, EMG1, SEMA4D, PRDX4, AHSA1,
IVNS1ABP, KHDRBS1, PLK2, LILRB1, USP18, TREX1, PARK7, VSIG4, PDAP1, MGLL, MPRIP, LPIN1, PPP1R13B, TARDBP, TRAM1, BRD4, SEC14L2, SMUG1, DAPK2, NUP62, SNHG1, RNF19A, CHMP2B, POLDIP2, HSPB8,
LAMP3, BHLHE22, STK39, SETD2, PYCARD, NPC1L1, PSAT1, UBQLN1, TMED7, GAL, SH3GLB1, METTL9, DCTN4, SLC25A37, TNFRSF12A, STK26, KCNK10, TREM2, DRAM1, KIF21A, PBK, SAR1A, NLN, ACE2, SRR,
LRRC4, CRLF2, NSD1, FSD1, MUL1, GSDMD, COASY, MAP1LC3B, FSD1L, MINDY4, PSD2, C19orf48P, ORAI1, KRT90P, MCU, TRIM47, AZIN2, HJV, PDIK1L, SGMS2, RMST, MCEMP1, PCSK9, LYPD5, RGMB,
FFAR4, GADL1, PWAR4, TICAM2, CENPS, RTL1, MIR125A, MIR126, MIR128-2, MIR137, MIR140, MIR142, MIR145, MIR149, MIR150, MIR15A, MIR18A, MIR181C, MIR191, MIR199B, MIR204, MIR21, MIR212, MIR215, MIR216A,
MIR27B, MIR30A, MIR31, MIR34B, MIR7-1, MIR7-2, MIR7-3, MIR17HG, MIAT, CDNF, MIR133B, MIR335, MIR377, MIR449A, MIR363, MIR433, MIR451A, MIR376B, SNHG6, POTEF, CCR2, MIR874, TMED7-TICAM2, LOC102724560

Disease: Middle Cerebral Artery Occlusion
UMLS: C0740391
